Set: Glaucoma
Species: Homo sapiens
Database: Enrichr library PheWeb 2019
Set type: genes mapped to variants associated with a trait
Resource: http://pheweb.sph.umich.edu/

Genes (24):
- GCFC2 (GC-rich sequence DNA-binding factor 2)
- TNKS (tankyrase)
- SERPINA4 (serpin family A member 4)
- FOXD1 (forkhead box D1)
- CDKN2B (cyclin dependent kinase inhibitor 2B)
- SPATA16 (spermatogenesis associated 16)
- LYRM1 (LYR motif containing 1)
- SGCG (sarcoglycan gamma)
- PAPPA2 (pappalysin 2)
- SLC24A3 (solute carrier family 24 member 3)
- POU2AF1 (POU class 2 homeobox associating factor 1)
- NRG1 (neuregulin 1)
- RP11-67H2.1
- PTPRE (protein tyrosine phosphatase receptor type E)
- RP11-145E5.5
- ALMS1 (ALMS1 centrosome and basal body associated protein)
- PPP1R2 (protein phosphatase 1 regulatory inhibitor subunit 2)
- KLHL7 (kelch like family member 7)
- RP11-204N11.1
- GAP43 (growth associated protein 43)
- ATP1B1 (ATPase Na+/K+ transporting subunit beta 1)
- COL5A3 (collagen type V alpha 3 chain)
- RBMS3 (RNA binding motif single stranded interacting protein 3)
- APOD (apolipoprotein D)
